Gene list: Candidiasis
Species: Homo sapiens
Database: Harmonizome dataset DISEASES Text-mining Gene-Disease Association Evidence Scores 2025
Description: An opportunistic mycosis that involves fungal infection of the mouth, throat, skin, scalp, vagina, fingers, nails, bronchi, lungs, heart and brain by Candida species, of which Candida albicans is the most common. Systemic Candida infections are usually confined to severely immunocompromised persons. (Human Disease Ontology, DOID_1508)
Set type: disease
Association: gene-disease associations from automated text-mining of biomedical literature
Measurement: association by text-mining

Genes (848):
AIRE, CLEC7A, CD4, CARD9, IL17A, CLEC6A, HTN3, IL17F, IL17RA, CYP51A1, IL22, IFNG, STAT1, IL6, IL1B, TNF, IL17RC, CLEC4E, CD8A, DOCK8, IL10, IL12RB1, DENND2B, TLR2, LTF,
STAT3, IL4, GFM1, SYK, CSF2, SUGCT, IL1A, DEFB4A, DEFB103A, IL2, ALB, CXCL8, NUDT10, CAMP, ECE1, CRP, ATP12A, ATP4A, TLR4, CSF3, IL23A, CD101, CLEC4D, ZNF341, CNOT8,
IFNA1, CDR2, PLB1, MYD88, PIGW, TYK2, FOXP3, HSP90AA1, HSP90AB1, RORC, IL13, CD209, IL5, BCL10, CXCL1, IFNW1, TRAF3IP2, IL23R, RAG1, IL18, IL17C, MALT1, CCR6, CCRL2, RABAC1,
DEFB1, HTN1, TLR9, GM2A, TGFB1, GPT, INS, CD19, TLR1, DEFB4B, NLRP3, IL17RE, IFNB1, TLR6, IL25, MBL2, ENO1, CYP3A4, FCGR3B, PGM3, IFNGR2, CCL20, IL1R1, FCGR3A, PTPRC,
IFNGR1, ITGAX, CASP1, LCE4A, ITGAM, TLR3, NLRP5, MPO, CXCL10, JAK1, CCL3, CCR5, LRBA, TLR7, CCL2, CXCL2, NOD2, CA3, NLRC4, ADCY10, PPIG, JAK3, RAG2, CD40LG, IL9,
CD28, CX3CR1, NFKB1, POMC, STATH, PPP6R1, SOD1, TBX21, IL7R, TRIM21, AHR, PGK1, CD40, CCL4, IL7, ACE2, CTLA4, CYP2C19, CCL5, STAT5B, IL15, CYBB, SLPI, FN1, LGALS3,
SLC5A2, IRF8, CD27, IFNAR1, CD80, GAPDH, MSMO1, KCNRG, CD86, IL12RB2, CD207, ZNF569, IL2RG, S100A7, IRAK4, IFNA2, STAT2, FCER1G, IL17B, CDH1, ZNF470, CARD11, ITGB2, TAGAP, NCAM1,
ITGAE, ERVW-1, IL33, IL17D, CCR7, IFIH1, SQLE, ICAM1, CARMIL2, MTOR, ELANE, BTK, NCF1, ITIH4, ISG15, STAT4, IL26, DCLRE1C, ERVFRD-1, PRF1, C3, ERV3-1, ACE, PXDNL, CCR2,
PXDN, BCR, CYP2C9, TLR5, CD1C, CXCR3, TRAF6, EPHA6, CXCL5, PPP3R1, GATA3, JAK2, CD1D, FOS, NFKBIA, PLCG2, CD38, IDO1, GATA2, IKBKG, RFXANK, LPO, PTH, FBXO3, AKT1,
MUC7, CD69, NCF4, IL17RB, SPPL2A, PIK3CD, SELL, IL2RA, TSLP, DUSP1, ADH1A, ICAM3, PAICS, RFX2, DSG1, CXCL9, ZAP70, LCN2, EGLN2, BPIFB1, HK1, TLR8, WAS, CALM3, MRC1,
PRTN3, IL10RB, CALML6, CALML4, CALML3, CALML5, ATP6V1F, ACTB, NCF2, CCR1, IRF9, CDC42, PPP3CA, STAT5A, TNFSF13B, JUN, IRF1, IL22RA1, KCNH6, IL6R, PTPN22, TNFRSF25, EGFR, IL21R, CXCR4,
SRC, TPO, KRT13, IL17RD, IRF4, IFNA17, CHIT1, SERTAD3, DEFA1B, IL3, CD34, ADA, PIK3CG, CXCR2, TAC1, STAT6, CD1B, REG3G, CSF1, CA6, UNC93B1, MMP9, PSD, PDILT, REL,
PTGS2, PIK3CB, IL11, TP53, NELFCD, GPT2, SEPTIN7, F2, VAV1, CYBA, B2M, STK4, PRKACG, CASP8, DNAH8, IL10RA, DDC, PGK2, PIK3CA, PTX3, PRKACB, PRKACA, TG, IFNA4, SC5D,
CD1A, FGF7, SH2D1A, PLG, LOC112694756, TNFSF11, MOGS, MYRF, RELB, CD36, CTSG, ISYNA1, TNFRSF13B, IRF7, DEFB104B, SP100, CCL26, IL6ST, MAPK8, IK, HSPA4, IRF3, CXCR5, CD1E, NOD1,
CD274, CD44, DEFB104A, IFNA8, IL36R, CLEC1A, IFNA6, FUT2, NLRP10, LTA, IFNA21, FEZF2, CXCR1, AMN1, IFNA14, CARD14, HSPD1, BCL2, SCARB2, IFNA5, FDFT1, EPHA2, IFNA16, IFNA10, EGF,
KLRB1, IFNAR2, CCL11, AMY1B, IFNA7, KNG1, TNFRSF10A, CYP1A2, ICOS, TXN, CASP3, SKAP2, TGM4, SCARB1, IFNA13, MMP8, UPRT, NFKBIZ, AIM2, GAD2, TTC7A, TRAF3, MAPK3, GCG, CD52,
CHUK, JAGN1, MMP11, SOCS1, HAMP, TOR1A, HIF1A, POLR2B, IL36RN, TBL1X, MUC5B, CASR, CD2, NFKB2, FLG, SPINK5, C4A, IL37, LAMP1, MAGT1, IRAK1, FASLG, UNC13D, CYP2D6, GPX2,
TGM2, CHD7, MATN3, HLA-DRB1, AK2, STXBP2, IL1RN, AMY2A, HIPK3, DPP4, AMY2B, DCLK3, LIG4, PRKCD, PIGR, FOXN1, FCGR2A, AOC3, PIGG, IDO2, MYC, SOCS3, ANXA5, IFNL1, EPO,
CYCS, ZC3H12A, PIK3R1, ERG28, DHODH, ZNF431, F3, FCGR2B, FLG2, DSG3, RASGRF1, VMA12, GZMB, NLRP1, CAPN14, SIGIRR, PIK3C2A, ZNF2, OCLN, FCGR1A, ALS2, TNFRSF1A, TNFRSF13C, CD5, ATP6V0A1,
GCM2, NFYC, CD68, TNFAIP3, CD83, CORO1A, CR2, DEAF1, PIK3C3, AICDA, ALG11, NAGK, TICAM1, PPARG, BPI, TIRAP, H3C13, CSNK2A1, GPX3, H3-4, ACKR2, H3-5, HDAC9, NCR1, HAX1,
H3-3B, PTPRN, SCARF1, H3C12, GPX7, GPX6, AZU1, TPSAB1, IL19, PDE4A, SMARCA4, APCS, PI3, NOS2, GPX5, GPX8, CD58, SIGLEC1, REN, ATP6V0A2, ATP6V0A4, EMB, DHX58, TPI1, PECAM1,
SPI1, NXT2, RFX5, IKBKB, CA10, SAP18, TMPRSS2, MAGEB2, TRIM62, SUPV3L1, RO60, TPH1, VTN, ARG1, MAF, CD276, LY96, CYP2B6, RABIF, ORM2, SIGLEC15, IKZF1, CHIA, KIT, CCL7,
RAC2, FKBP1A, CX3CL1, IRF5, HSPA5, NHEJ1, IL24, ARPC1B, VPS4B, CSH2, IFNE, CLEC4A, TBX1, TBK1, TRPV1, CEBPB, B3GAT1, CXCL11, GOLPH3, TGFA, ATP6V1B2, SIRT2, FGF10, HMGCR, USP18,
MUC1, IL4R, RNASE7, NR3C1, TMC8, THY1, SIRT1, GNLY, MMP1, UBASH3B, UXS1, PDCD1, KAT2A, ITK, HMOX1, SLC30A10, PADI4, CYBC1, PYCARD, C5AR1, VCAM1, CA4, GPD2, CRH, ADA2,
BACH2, RFXAP, ZBTB24, C4B, HLA-B, CIITA, PPP6R2, CXCL13, CXCL12, XIAP, ENPEP, GH2, FAS, USH1C, SDC1, DST, GNPDA1, CTRB1, S100A8, BATF, GNPNAT1, PWP1, ORM1, MGAM, FGF4,
TCIRG1, NLRP6, CTRB2, HLA-DQB1, PTPN11, CD3D, ESR1, MAVS, IL3RA, COL17A1, CST4, ADAMTSL5, FGF20, CTRL, FGF16, LEP, CHMP2B, CTSS, FGF8, CDH2, TRAF5, CSH1, FGF3, BPIFA2, ERBIN,
LYST, DOCK2, FGF9, FGF22, CCL8, PTGDR2, LTBR, FGF6, FGF18, LCK, FGF5, CFTR, ATP6V1C2, EXOC8, CA1, FGF17, CEACAM8, MMP3, VPS28, IL31, ITGAL, IFNK, DCD, ARID5A, HP,
PYDC1, DHX8, H2BC21, BATF3, AQP5, TYMS, TPK1, SNRNP27, ATG16L1, CYP11A1, SAA1, SAA2, CTSD, MX1, KLRK1, C5, CLPB, TNFRSF8, RNASE3, IL1RAP, SERPING1, ZNFX1, SERPINA1, KAT2B, CISH,
MVK, CLEC9A, CCR9, ATP6V1E2, SLC11A1, PIGN, BCL6, PSMB8, TCHH, FLT3, IFIT1, TREM1, PRL, WIPF1, EOMES, DUOX1, FGF2, EEF2, ERBB2, CASP10, ATAD1, IL27RA, BPIFA1, UQCC1, GMPS,
IL11RA, CEBPD, CKB, IL38, CKM, ITCH, BCL2L1, TM7SF2, HLA-A, CD247, AP1S3, KRT10, SI, CDC14A, SLC37A4, SELE, RAD52, TYR, CYP2A6, RELA, CD163, CRYBG1, CKMT2, CDKN2A, CYP1A1,
CKMT1B, CUBN, VPS11, DHFR2, GSDMD, HDAC2, OSM, HBD, CLYBL, MAN2B2, HLA-DQA1, CYP2C8, CHGA, HSP90B1, TLR10, CA14, HLA-C, MEFV, BAX, CCL27, VPS4A, UTS2R, AGT, ARF4, CTNNB1,
TNIP1, GSR, UBASH3A, THBD, IGF1, SLC30A8, ZHX2, PRDM1, ASPG, FLT3LG, MASP2, IL18BP, PRKDC, GNPDA2, POLA1, SPTLC2, IKBKE, SRF, MME, GAD1, C1R, LY75, LTB4R, LIF, ATP6V1B1,
LY75-CD302, PNP, CDH17, NGF, ANXA1, PEX19, ACR, PSD2, DHFR, SEPSECS, STING1, TERT, LCP2, CD22, ATP6V1G3, PSMA7, LAP3, SLC5A1, IFNLR1, STX11, PSTPIP1, REG3A, CD79A, DEFA5, TPP2,
MAPK1, CYP21A2, AVP, FUT4, SPO11, IFNL2, ADRB2, MADCAM1, NCR3, DUOX2, LYN, MAP2K1, SELP, MOG, NUP88, CTSC, KITLG, VPS45, CCR3, S100A1, CRHR1, CD24, TGFB3
